Organism: Homo sapiens
Source: miEAA, NPInter mature

microRNAs (7):
hsa-miR-154-3p hsa-miR-199a-5p hsa-miR-199b-5p hsa-miR-376a-3p hsa-miR-376b-3p hsa-miR-487a-3p hsa-miR-92b-3p

microRNA set: NONHSAG045239
